Organism: Dictyostelium discoideum
Source: Gene Ontology annotations
Aspect: molecular function
Evidence codes: IEA electronic annotation

Genes annotated directly (1):
- jcdG (cupin region-containing protein): enables, IEA

GO term: histone H3K36me/H3K36me2 demethylase activity
Catalysis of the removal of a methyl group from a di- or a monomethyl-lysine residue at position 36 of the histone H3 protein. This is a dioxygenase reaction that is dependent on Fe(II) and 2-oxoglutarate.
Identifier: GO:0140680
Synonyms: histone H3-di/monomethyl-lysine-36 demethylase activity
Parent terms: is a histone H3K36 demethylase activity
